BARD1 (BRCA1 associated RING domain 1)
Homo sapiens, TFLink, small-scale evidence

Targets (1):
- ESR1 (estrogen receptor 1): inferred by curator [TRRUST]; PMID 20060929, 29087512
